Organism: Danio rerio
Source: Gene Ontology annotations
Aspect: molecular function
Evidence codes: IBA biological aspect of ancestor; IEA electronic annotation; IMP mutant phenotype

Genes annotated directly (2):
- cavin1a (caveolae associated protein 1a): enables, IMP PMID:26323694
- synm (synemin, intermediate filament protein): enables, IEA; IBA

Genes annotated directly: enables, IBA (9):
- mybpc2a (myosin binding protein Ca)
- mybpc2b (myosin binding protein Cb)
- mybpha (myosin binding protein Ha)
- myl1 (myosin, light chain 1, alkali; skeletal, fast)
- myom1a (myomesin 1a (skelemin))
- myom1b (myomesin 1b)
- myom2a (myomesin 2a)
- tcap (titin-cap (telethonin))
- zgc:153867 (zgc:153867)

GO term: structural constituent of muscle
The action of a molecule that contributes to the structural integrity of a muscle fiber.
Identifier: GO:0008307
Parent terms: is a structural molecule activity
